Ganglioside GD3 (d18:1/22:1(13Z))
Homo sapiens, Harmonizome dataset HMDB Metabolites of Enzymes

Link: http://www.hmdb.ca/metabolites/HMDB11873
Set type: metabolite
Association: protein-metabolite associations by manual literature curation
Measurement: association by literature curation

Genes (39):
- CD1D (CD1d molecule)
- PIGW (phosphatidylinositol glycan anchor biosynthesis class W)
- CD1B (CD1b molecule)
- GM2A (ganglioside GM2 activator)
- CD1E (CD1e molecule)
- PIGH (phosphatidylinositol glycan anchor biosynthesis class H)
- LBP (lipopolysaccharide binding protein)
- B3GALT5 (beta-1,3-galactosyltransferase 5)
- PIGF (phosphatidylinositol glycan anchor biosynthesis class F)
- GLTP (glycolipid transfer protein)
- PIGA (phosphatidylinositol glycan anchor biosynthesis class A)
- PIGS (phosphatidylinositol glycan anchor biosynthesis class S)
- CD1A (CD1a molecule)
- PIGN (phosphatidylinositol glycan anchor biosynthesis class N)
- PIGB (phosphatidylinositol glycan anchor biosynthesis class B)
- PIGU (phosphatidylinositol glycan anchor biosynthesis class U)
- B3GNT5 (UDP-GlcNAc:betaGal beta-1,3-N-acetylglucosaminyltransferase 5)
- PIGK (phosphatidylinositol glycan anchor biosynthesis class K)
- GBGT1 (globoside alpha-1,3-N-acetylgalactosaminyltransferase 1 (FORS blood group))
- GPAA1 (glycosylphosphatidylinositol anchor attachment 1)
- PIGP (phosphatidylinositol glycan anchor biosynthesis class P)
- CPTP (ceramide-1-phosphate transfer protein)
- CD1C (CD1c molecule)
- PIGX (phosphatidylinositol glycan anchor biosynthesis class X)
- PIGM (phosphatidylinositol glycan anchor biosynthesis class M)
- PIGV (phosphatidylinositol glycan anchor biosynthesis class V)
- PLEKHA8P1 (pleckstrin homology domain containing A8 pseudogene 1)
- PIGC (phosphatidylinositol glycan anchor biosynthesis class C)
- PIGL (phosphatidylinositol glycan anchor biosynthesis class L)
- PIGT (phosphatidylinositol glycan anchor biosynthesis class T)
- GBA2 (glucosylceramidase beta 2)
- PIGG (phosphatidylinositol glycan anchor biosynthesis class G (EMM blood group))
- PLEKHA8 (pleckstrin homology domain containing A8)
- GLTPD2 (glycolipid transfer protein domain containing 2)
- PIGZ (phosphatidylinositol glycan anchor biosynthesis class Z (Gwada blood group))
- PIGO (phosphatidylinositol glycan anchor biosynthesis class O)
- PIGQ (phosphatidylinositol glycan anchor biosynthesis class Q)
- NPC2 (NPC intracellular cholesterol transporter 2)
- PIGY (phosphatidylinositol glycan anchor biosynthesis class Y)
